# POLR2A GM18505 hg19

Organism: Homo sapiens
Source: Enrichr library ENCODE TF ChIP-seq 2015
Set type: target genes near binding peaks of a transcription factor in ChIP experiments
Resource: http://genome.ucsc.edu/ENCODE/downloads.html

Genes (2000):
HLA-L, FLJ34208, ACRBP, LOC646626, EIF4A3, SNORD28, ATXN1L, LOC148189, UBR1, COPE, ZSWIM3, CDCA4, GEMIN4, ZNF585B, AP1S2, ASPM, TIAL1, EXOSC4, S100A13, MAP1S, FEM1B, COQ5, ZNF445, NDUFV1, SPATA20,
MEF2D, CDC123, FAM110A, ZNF674, PASK, RFT1, PIK3C3, AP3D1, SLC26A6, SYS1-DBNDD2, CFAP68, ATP6V1C1, AKAP8L, GOLIM4, CCDC121, MRPL41, SLC39A14, DGCR6, CGRRF1, MRGBP, RNF207, THAP4, SNORD80, IL12RB1, ZNF225,
BPTF, SRRM1, MRPL10, ZNF564, TMTC3, LOC93622, GK, APLF, EBP, MARCHF6, ERICH1, LINS1, CHD8, ARHGAP10, G3BP2, ZNF665, UBXN1, ARL3, EOLA2, ANAPC4, TNRC6A, CLASP2, SLC68A1, SNX10, FCHSD1,
SUV39H2, TRIM32, PEDS1-UBE2V1, PDCD2, ZNF514, TIGAR, ALG11, RND1, LINC01465, AKAP13, VSIR, TTC28-AS1, SP110, STK24, ZBTB48, SETD4, PPDPF, MIEF1, PPWD1, RPL27, LOC100131067, ARFGEF2, FOXJ2, TOGARAM1, SLC29A1,
MIR658, KLHL7, FKBP4, ATP2A3, C1GALT1C1, GOLGA7, MIR4707, PPFIA1, TUBB4B, OAZ1, MFSD6, WASF2, STX4, FAM220A, FMNL2, SLC38A9, ZNF251, ARPC1A, ZBTB4, YTHDF3, C12orf75, MIR4767, UTP18, LOC100128881, FBL,
TUBG2, HGS, RALGAPB, GON4L, ABCD3, PPP6R2, SH3BGRL3, CLUHP3, MRPL9, ATAD5, TIMM29, GAA, ZNF749, SEC24B, SHPK, RNASEH2A, VPS16, PLAGL2, MAGOH, B9D2, SLC33A2, ZNF850, H6PD, LPCAT3, CDC26,
C11orf65, SAPCD2, AGL, TRAF3IP2-AS1, PAK1IP1, TTC21B, RALY, ZNF843, SYNRG, VTI1A, H2AZ2, ZNF292, METTL4, MRPL21, NAA35, NOSIP, ENTPD4, NOP10, LOC100505681, LEKR1, LOC254128, POLR2L, NUP35, PPP2R3B, PSMD9,
FBXL6, CWF19L1, LOC202781, TOR1B, AGPAT5, YIPF2, BBS10, MIR4651, CNIH4, USP22, TAOK2, ATG101, ARMC9, IER5L, RSL1D1, RALBP1, PEX12, NR1H2, LCP1, COMMD6, HELZ2, CANT1, TIMP1, SGMS1, EYA3,
TMEM43, CEP290, HERPUD2, SMG8, ZNF625-ZNF20, RECQL4, SCAI, POLK, FBXO24, TRIM56, WDSUB1, PSMC3, CHUK, PANK3, KCTD17, SEMA4F, BTF3, PLXNA3, LOC100289230, IQGAP2, RHOT1, ABRAXAS1, SAP30L-AS1, BRD7, NCOR1,
SBNO2, NELFA, FAM149B1, MTDH, AOPEP, NPTN, MPHOSPH6, MOAP1, DDX39A, SPATA7, ERCC6L, ZNF354B, DNAAF8, EIF4ENIF1, LOC100507589, LAMTOR1, CTNNA1, ZNF615, POLQ, R3HDM4, BUD23, GLMP, IDUA, UTP3, ATG4D,
PPIE, MRPL50, SLC30A6, GGCT, SUV39H1, TYW1B, ZNF573, ARPC4, HAT1, ANKRD10, SYNJ2, SUPT4H1, ABHD13, H3C11, MIR423, PDHA1, LMNB2, COA3, RAB11FIP3, C6orf89, ITPA, HEATR5B, INTS5, CNNM3, LRRC61,
NDUFAF6, SSR2, ATG16L2, CALR, ERCC1, TBCK, ZNF45, RTL8A, LIPA, WDR19, MBNL1-AS1, SPSB1, MRPL45P2, GPR137B, ITGB1, MBD5, ILKAP, ACBD3, ACTR10, RBBP9, TPI1P2, ADH5, FBXO11, KLF7, TSPYL5,
TIMM10, MPST, BORCS8, ANKZF1, PLOD1, TPX2, ZNF501, ZNF484, TMEM267, KAT2A, EXTL3, STK25, COA4, DPP7, ACAD11, ZDHHC16, SERPINB1, GADD45GIP1, MIR3665, MCM3, LOC100507501, ULK1, TMEM138, DHX35, CIAO1,
FANCE, MALSU1, MICALL2, STK11IP, GAN, TOR1AIP2, DHX57, NUCB2, ZNF700, OIP5-AS1, IFT122, ENDOD1, POLR3A, PTRHD1, WDR5B, IKBKB, MYO6, LOC96610, TAF3, A1BG, TNRC6B, ZKSCAN7, UBE2A, TP73, AXIN1,
ASCC3, COX7B, KRABD4, CDC25C, CDK2, UBE2D4, EXOC7, CDC42SE2, TNPO2, ZSCAN9, DHX8, CARMIL2, PKIG, KRTCAP2, HAUS3, SAR1B, MEAK7, ILF2, NANP, SELENOW, PRICKLE3, ZNF143, SLX4, RAB5C, GAPVD1,
TLE4, PIGG, SH2D2A, PER1, NUDT16L1, NDUFV3, AP1M1, CPTP, TCAIM, COMMD4, PRDM1, TK1, DOK2, CYB561D1, SNORA33, TTC1, AHSA1, HS2ST1, BAG4, NOL9, ZNF547, C17orf58, TRABD, GPSM2, ERI3,
PAN3, H3C4, CFAP53, LIMK2, NAMPT, ALDH4A1, IFT57, ZFP37, FUCA1, ZNF773, RAB18, WWP1, PMM1, LOC100289511, HNRNPA1L2, BLCAP, SETD2, ANKRD33B, SNORD49B, BPHL, ZNF286A, HARS2, ZFP82, RMND5A, DDX54,
BTBD10, ITGB3BP, ASB8, POP5, ABHD17A, NDUFA2, CCDC9, BMPR2, EXOC8, LOC400604, SHMT1, FBN1, PRR34, LIMA1, SRSF10, MRPL39, UNC119, DVL2, ANAPC7, ANKRD54, TSR2, CWF19L2, MSL1, RABEPK, ZNF622,
PIN1, ZMAT5, MRPL1, RWDD1, ZNF451, SUGP2, DCTN3, SPRYD4, SEC22A, ARFGAP1, FHL3, DTWD2, PFDN1, WDR70, MTRF1, MIR181A2HG, SLC52A2, SESN2, ATP5MC1, LOC220729, PPP4R3A, MRPL33, POM121, WDR44, FBXW9,
GOLGA5, ABT1, LOC399815, MED23, CALR3, SRP68, CCDC167, RAB8A, POLB, RSL24D1, ARL4D, COA6, SMARCD1, MAP3K13, JRKL, ASPSCR1, MRPL30, SLC25A23, CENPO, PDHB, GTF3C6, NBEAL2, CRTC1, SC5D, SCLY,
TOP6BL, DHFR, SLC4A2, SENP2, RRN3, RRP7A, LOC100130522, HARS1, DCAF12, RSRC2, ZBTB35, MIR3960, RINT1, CSTB, KIF9, ZC3H7B, CFAP20DC, ZNF433, SP4, XTBD1, RRP36, UTP6, NT5C3A, LILRB1, NRDC,
LATS2, DROSHA, CEP78, SLC7A6OS, PEX16, SMIM8, ARHGAP24, RPAP2, RBAK-RBAKDN, SPG7, TPST2, PRDX2, CHCHD1, POP1, PCNP, SCAND3, BAK1, ORMDL3, LIG4, NMRK1, HDIP1, COPB2, MEA1, IFI6, TASP1,
SQLE, SEPTIN7, MAP3K9, MPZL1, EAF1, ZNF213, VPS54, SPMIP4, PTRH2, ZNF764, LMLN, LRRC8A, UTP14A, CENPW, ASCC2, HELZ, EMC2, RRP7BP, ZNF816, SMYD3, LOC339803, YAE1, TSNAX-DISC1, PPP2R1B, PTGES3,
ARL15, LOC100289561, TMED2, FAM50B, KATNIP, SPRYD3, TGFBRAP1, CHMP2B, USP31, TESK2, SLC9B1, ERMARD, ACSF3, MIR25, NUBPL, SENP7, ZNF133, MDH2, SLC8B1, ANAPC1, FLT3LG, VCPKMT, SRP19, TBC1D10C, ZNF468,
MOGS, PPP2R3C, RNF166, MAFK, EIPR1, EIF1B, H2AC7, POM121C, SBF1, ZNF322, PHPT1, SEC61A2, RNMT, RUVBL1, LRRC47, CDKL3, TMEM256-PLSCR3, UBA7, SKA3, METTL16, CAB39, AP5S1, LRIG2, SNRNP48, ERCC6L2,
SNAI1, ZCCHC4, ZNF594, PHRF1, CCNT1, MAK16, TMEM161A, GINS1, ACAT1, TBC1D13, UCHL3, SUPT16H, TIMM44, LINC-PINT, GTF2H2C_2, ABCA5, TMEM177, SAT2, CITED2, FMC1, STAM, RAD54L, BRI3, TXNDC16, EARS2,
CHD4, RPS26, PSMD7, TMUB2, IDI1, BNIP3, MSMO1, PPP1R3D, RNU6ATAC, GOLGA4, ZNF551, LY9, NDUFB10, BCKDHB, NEK4, MOCS2, CCDC171, PLEKHA2, HEATR1, SDHAP3, PROCA1, ATP6AP1, LOC100507299, AKAP17A, CPOX,
LOC100287015, ZNF845, BABAM2, SIN3B, CDC37, UTP25, SMYD4, ACAD10, CC2D1A, MAP2K2, POLR3K, EPG5, FAM199X, LRRIQ3, STAG1, MRM3, C1QBP, RUFY1, CDK5RAP2, ZNF610, SHISA3, TUBGCP4, PEX11B, MARCHF3, GET3,
CDKN2A, ISOC2, BUD13, RGP1, RAB2B, FKBP7, BLVRB, ANO9, ZNG1E, SDC4, GUSBP1, ZNF799, ZNF784, RPS28, CCT5, TBC1D19, PCGF5, PCYOX1, EVI5L, MBD4, SIGMAR1, MMUT, DHX58, UBE2F-SCLY, MCPH1,
CENPQ, HSPA9, TIMM22, SSX2IP, SHLD1, GGH, PRKAA1, ZNF35, NDUFA7, KLF3, CTDSP1, EFNA4, FOXN2, ARF3, ZNF625, TUFM, CWC25, RAMAC, GLRX, SREK1IP1, CTSO, AIP, MAPKBP1, ACTN4, MIR4479,
PEDS1, PLIN3, POLR2M, SLC12A8, DNAL1, ZNF772, UPF1, ZNG1C, ISCA1, SNHG32, PARP16, RPRD1B, VNN2, LOC100505738, IL6ST, ORC3, TSNAX, SH2B1, PIP4K2C, EFCAB14, FSAF1, HNRNPM, ZNF347, RBSN, MRPS27,
MTMR10, POC1A, LIN7B, RALGDS, MAU2, MNX1-AS1, DGCR2, SLC35F5, TWSG1, LOC100505687, RWDD4, SF3B5, SUMO1, SPRED2, TLCD3A, HACD3, SHQ1, LOC728739, ZFYVE9, USP19, UBL7, NHLRC4, GPATCH8, AREL1, FBXO30,
IGHMBP2, WDR20, TRMT61A, CIAO3, CROT, MED4, RNF123, ACTR3, CDKL5, NEMF, CENPL, CACNB1, NAA25, ZNF875, POLR2J4, GPATCH2, NPLOC4, ZNF717, CSTF3, POLD2, CEP41, AP2B1, SOCS5, CDK5RAP3, HIRA,
EBI3, CEBPA, HM13, DPF2, NARS2, FAAP24, CIAO2B, IFFO1, RAD1, GUSB, PHTF2, MOV10, RRAGC, CDKN2AIP, FA2H, HNRNPH3, RARS2, TRIT1, TALDO1, AAMP, ABHD8, RSAD1, MATCAP2, OFD1, HAX1,
LOC730101, TFIP11, KIAA1191, APTX, ZNF350, KBTBD7, APH1B, SMURF2, RPL22, BMS1P4, DESI2, DDX31, MON2, POLR2D, VPS50, OAZ2, GRAMD1A, ZNF805, DSCC1, FBXO43, TRAPPC6B, RUSF1, DIPK1A, SMCR8, ZSWIM1,
TOP3B, BCL2L1, CCDC28A, TRIP4, PRCC, RPN2, SPIN2B, CYB5A, KPNB1, DOLPP1, KIAA0319L, RBAK, ZNF180, PMS2P3, ZNF586, USP13, RBM23, HSD17B10, TBC1D14, RAB3D, C1orf52, MAP2K7, LOC100289495, OXSM, ANGPTL6,
TAF1A, PARK7, MIMS1, PSKH1, PTGIR, YBX1, PSMD2, UBE2T, METTL6, NUP107, RANBP1, VTA1, NDUFA5, DDX55, TRIB2, PRELID3B, SPATA24, PLK4, SRPK1, DHRS12, ACY3, ELP4, GNS, RNF4, FLJ33065,
PCLAF, PLA2G15, TMEM14A, C8orf82, FBXO45, XKR8, NDUFS4, FBXO25, NELFB, OTUD7B, ENO2, NIPSNAP3B, ATF6B, ZNF562, DDX50, ACBD5, AP2M1, WDR55, CCT6A3P, ZNF691, MZT2B, SMG9, ZNF284, LOC284385, HOOK3,
MMACHC, PTK2, RAD18, TSC2, CBFA2T2, GNPTAB, CFAP61, AGPS, CCL5, FBF1, UBTD2, SIRT1, AP3M2, WDR83OS, DNAJC10, KBTBD6, RASA1, TWF1, RSBN1, CDIP1, MRI1, ZSCAN23, FUBP3, ZNF71, GSTM4,
HAUS5, RAD51C, ARL16, DDX20, ZNF76, ARMC1, UBE2E2, TPR, TRIAP1, CPD, SCARB2, SLFN11, LOC100506963, NUP85, ERCC5, NTPCR, CEACAM21, SDCBP, SCAND2P, NLRP1, RANGAP1, ZNF519, C1orf50, STEEP1, LOC100505549,
AP3M1, EPB41L2, MPI, ERRFI1, PIGA, METTL2A, TMEM106B, CDC50A, SNX27, ALKBH3, NAPB, WDFY2, PAQR3, CDCA8, LINC03040, RPF2, RPAP1, SEC23A, NUDT17, SEPTIN7P9, MSL3B, POLG, MIR611, ZBED4, SAP30,
CSPP1, LYSET, QARS, TM9SF2, SNORD55, GCA, SNX13, ALDOC, TBP, ZSCAN12, GLT8D1, CLUH, RAB20, ZMIZ2, STOML2, GPS1, TRAPPC2B, RGS2, LINC00336, YLPM1, DRG1, YIPF6, RPS16, FOXRED2, PDS5B,
PAK4, IRAG2, SNRPA, PKN1, ZNF443, CILK1, FRA10AC1, RRAGA, PITPNA, GLI4, DDX46, RANBP10, NUP188, MINDY2, PIGX, RANBP6, PLA2G12A, LYSMD3, RABGEF1, WDR73, ZNF783, FPGT, TAF13, GARRE1, TIMM17A,
PPP1R13B, DOLK, SNAPC2, ODC1, CPEB4, ZNF382, TAB3, PGBD1, SLC10A7, NDUFB4, KIF14, TRAPPC13, BPGM, RCSD1, ITGAL, ZNF510, DNAJC9-AS1, SDHC, INTS14, SMIM26, CYTH3, SPRTN, SMYD2, ZNF527, RELL1,
G3BP1, ZFP3, DNAJA2, CCS, ATP5PO, CCDC34, TMED10, MCOLN1, RBL1, H2AC20, ZNF568, SPATA2, ZNF266, NFE2L3, ZNF14, TLR9, RPAIN, ZNF684, NDUFB5, ATG4C, C3orf62, MEMO1, ERGIC3, CEP170, PIGM,
PILRB, PIGP, UBE2K, SH3BGR, NIF3L1, SCAP, RACGAP1, TARDBP, RPS6KA1, EIF2AK4, HCG25, SERINC3, POMZP3, CDK5RAP1, MCAT, POLE3, VCL, HSPBAP1, ATP5F1D, UBA52, DHX15, EEF1AKMT2, WDR77, WDR33, KLF16,
USP15, SMUG1, ZNF529, DONSON, PCYOX1L, CCDC43, SELENOO, ROGDI, MEGF8, EIF3J, FAM24B, CUL3, PPP1R13L, HSD17B11, NUP43, WIPI2, CFAP263, DHTKD1, NARS1, MCMBP, ALG12, MRPL15, PMVK, TMEM94, BORCS8-MEF2B,
TNPO3, OGG1, DCAF7, DPYD, PRPSAP2, DIDO1, SLC46A3, ATP5PD, LYPLA2, ERBB2, LEO1, PLEKHM1P1, RNF25, LOC100506866, TRIM11, ZNF512, NUF2, ECHDC1, CMSS1, SLMO2-ATP5E, INIP, FAM24B-CUZD1, MRPL37, AP1G1, GPR132,
ATRIP, ADRM1, LPAR2, GATC, NXF1, TXNL1, ZNF829, UBAP1, MTIF2, SNN, KAT7, RNASET2, STOM, UPF3B, C5orf34, SNTB2, ADAM17, NCEH1, MIR1181, ZNF408, AP1AR, ARAP2, TUT4, STX16, FADS2,
C21orf58, EXT1, PGGHG, STAT2, EFR3B, MIS18A, NDOR1, PHKG2, ZNF416, PDAP1, VCPIP1, ARMC6, TJAP1, C11orf71, GGT7, ZMYM1, ITM2C, PEX11G, BECN1, ACP2, DMAC2L, SCAMP1, PIP5K1C, RUSC1, ZNF324,
COPS9, ZNF426, G2E3, G6PC3, GPATCH4, ZNF816-ZNF321P, AURKAIP1, CAMKMT, ESYT1, HSD17B7, PQBP1, ZRANB3, DCAF6, RINL, ZNF530, HNRNPA0, LOC340544, ABCA3, WDR54, AMFR, COMMD2, EMC7, ZBTB26, UCK1, SNAPC1,
PMEL, ALAS1, ABTB2, ARHGDIB, ABCF3, N4BP2, STAT5B, ATP5MG, INTS1, ATP6V1E1, LIMS1, PLD2, TMEM203, BTD, THSD1P1, MARF1, INTS8, PAXBP1, DHODH, MARCHF2, CXXC4, ANKRD31, DHRS1, FPGT-TNNI3K, C1orf35,
TBCE, PSMD4, FGF9, EIF2B5, PRMT7, TICRR, VPS11, UBA6-DT, JUNB, CYBA, NOC4L, ZNF470, ZSCAN20, SRSF11, ZC3H15, LOC100130855, ABCB10, TMEM256, MED8, GPAM, CNTROB, SSU72, ZDHHC4, FAF1, ZSCAN21,
LENG1, HEXA, TOMM22, CCL22, NFATC2IP, BRCA1, DZANK1, MCRS1, OSTM1, GGCX, WASHC2C, HELB, ZNF211, DYNLT1, CDC73, ZNF281, KPTN, ZNF83, COMMD1, BROX, NMT1, TMEM258, KCTD13, CENPE, SDSL,
HNRNPH1, SIKE1, RAB33B, PMS2, FAM43A, DAZAP1, MPHOSPH8, GNA13, FRAT1, KLHL6, SLFNL1, USP5, LOC730091, LRRC40, UBXN7, ZNF132, ZDHHC18, ZSWIM4, C2orf76, RBM34, PTDSS2, DNMBP, DDX59, MCM8, EXO5,
MELK, FBXO46, PIEZO1, NLRC3, CRBN, BRD3, PCGF1, POLA2, SLC16A5, MED21, SKIC3, NOP56, EIF3A, PIK3R4, GFER, OGFOD2, UBE3D, METTL17, NFRKB, DDX19A, ZNF543, SPINT2, CCT3, NPRL3, ARPC4-TTLL3,
GTF2H5, GLTP, MIR3667HG, METTL2B, SNIP1, HINFP, SCAMP5, SUGT1, VPS4A, VASN, SASS6, SLC25A11, LRRFIP2, UBN2, SLC25A4, DHRS11, SAP30BP, PRDM10, POLR3GL, NSMCE1, IWS1, GATD3, ELP3, ZFYVE26, STMP1,
ZNF44, RSU1, TNFRSF10A, CAMK4, UBAP2L, NDUFAF5, CPSF1, C9orf43, PSMC6, SNORA13, LOC284023, NT5DC3, RNPC3, PRORSD1P, STX16-NPEPL1, ALAD, ENTREP3, ADPGK, RNGTT, URM1, ATP6V0A1, ERLEC1, ATRN, ARMCX2, ELAPOR2,
THUMPD3, RTL8C, DPAGT1, SGTA, NARF, PANK4, LOC440288, KDM5B, CYC1, MEF2B, STAG3L2, SLC25A46, RRM2B, SPHK2, PLAAT3, TAX1BP3, KMT5A, SLC30A1, GBF1, TNFRSF13B, EXO1, FRS3, TADA2A, APBA3, CENPC,
H2AC13, ZNF770, ZNF3, MKRN2, PSMB6, RPL39L, LOC728730, IFITM1, LRCH3, TMEM167B, GLIPR2, LRP12, INSIG2, SEMA7A, SLC9A6, EPOP, TMEM126A, TAF11, ZFPL1, NFX1, PKIA, NOL6, ERCC3, TRAK2, MRPS31,
UGDH, PRELID3A, SRPK2, HEATR5A, MTERF2, PRPF3, LEPROT, EPHX1, TM7SF3, AVL9, NOL8, FRMD8, ECI2, UBE2F, ARL2-SNX15, PJA2, PTPN18, SH3KBP1, STK38, RHOT2, RFC1, SART1, SETDB1, SAXO6, MOB3A,
ZNF546, ZNHIT6, RAB11FIP2, TXN, DNAJC4, MGC16275, BLTP2, APOBEC3C, SUMO3, LUZP1, ZDHHC5, ZFAND2B, ST13, POMK, ARL2BP, MRPS23, TDP2, TNFRSF12A, DHDDS, MORC2-AS1, IPO13, ZNF491, NDUFAF1, BRMS1, GLMN,
LOC100128640, ZCCHC9, DESI1, USP32, SIRT2, NAT9, CTSA, NUP160, CCNI, LUC7L3, SNU13, GALNT11, RNF115, TMEM184B, TBCCD1, KLC4, PREP, VPS53, LOC100129858, MRPS12, MARCKSL1, PINX1, CLTC, RBIS, GOPC,
NUDCD1, FDFT1, MAN2B2, YKT6, RAD21-AS1, H2BC8, TRMT10C, TUBGCP6, ZNF540, ATP6V1H, SLC19A1, C1GALT1, DCAF15, MIR4754, CDIN1, SLC33A1, RIN3, CABIN1, ZNF442, DGCR6L, TEX30, PFKL, SMARCA4, DNAJC8, CHST12,
CDC23, TSPYL4, SMAD4, GNAS-AS1, ZER1, MTRF1L, DENND1C, RPL9, ERCC2, TRMT1, SPTY2D1, GTF2H2C, DUS2, PLAA, SQOR, ZNF18, ERICH6, CHCHD4, ZMYM4, CD99L2, MRE11, PCYT1A, TBC1D10A, ELP5, THADA,
RAD54B, SP140L, ZCRB1, PACRGL, ZNF789, COQ10B, LYRM7, RNF24, SHARPIN, TMEM223, CMC1, RBM4, NACC1, NKIRAS2, FEN1, MRPS24, PFDN5, C1orf220, CCT6A2P, CFAP20, PPHLN1, ZNF559-ZNF177, KIF22, BCLAF1, PEX26,
MCRIP1, ZNF571, ABHD14B, ALKBH1, POLR1C, BBS4, SOCS4, BCAS2, DPY19L4, RTF2, RBBP7, FANCD2, PFKFB3, LOC100131089, LILRB4, HINT2, GRPEL2, TOLLIP, SLC16A9, FBXL9P, TUBA1C, ZNF614, GET4, AASDH, INTS13,
TMEM117, MED1, DIS3L2, DYNC2I1, POLR1E, TELO2, DARS2, BCL7C, PBX3, ADAM15, METTL9, SELENOT, LOC100286844, FARSB, LARS1, NDUFA10, RRP1, CNR2, CCDC159, HILPDA, TIGD4, DYNLT2, NCK1, HSBP1L1, MIER2,
TANC1, CRLS1, BCAT2, NEIL2, STRADB, RPL7A, STT3B, NSMF, NEU3, NUP58, TARS2, CYP7B1, UBE4A, H2AC15, ZNF878, CNOT1, CTDSPL2, ZNF397, RAD9A, MYLK-AS1, ZNF334, THAP9, TMEM214, DPH5, EMC4,
LOC100506757, FZD3, GOSR2, SLC25A6, NDC80, PTK2B, TPCN2, RPL39, TMEM120A, LOC100272217, PHF6, IKZF1, PI4K2A, CPSF4, DDX52, TCIRG1, LCA5, DNAJC5, TMEM185A, INPP5K, TOR1A, RHEBL1, EFCAB11, SLC20A1, BRCC3,
RECQL, NAPSA, PIF1, ZBTB3, KCNN3, CUTC, MRPS21, MECR, CTU2, LTA4H, SLC37A3, VWA8, ERMAP, FLAD1, FLVCR1, NMB, ARL2, WDR45, LYL1, RAB9A, IKBIP, APBB3, LOC150776, EPHX2, KLHL26,
EML5, ZNF460, RPS6KA4, PFKFB2, PPP1CA, APMAP, UAP1L1, ELMO2, RPP40, CDKN3, SEPHS1, GTF2A2, ANKRD26, LOC100630923, CREB1, NUFIP1, MTF2, LIPG, ZNF136, CCDC138, PCIF1, PLCG1, EPN1, PWP2, KIAA1958,
ZNF277, PDK1, CNP, TMEM53, CCDC163, TTC27, GDF15, MRPS10, MIR2861, RIPK3, NEMP1, PPP6R3, STOML1, NDUFB3, NOP9, ADIPOR2, BCKDK, LOC253039, YIF1B, SMPD1, IFT88, ORMDL2, NGLY1, VCF1, OCIAD2,
ZNF226, NUP88, STRADA, ABAT, USP51, PARP1, SLTM, WASHC4, ERP44, CUL1, SKIC8, CDK11A, HES6, PRRG4, SMURF1, LEPROTL1, PPP3CC, ROCK2, PSMA6, PARS2, CTNNBL1, ARL5B, SUZ12, XRCC3, RPAP3,
TMEM106A, EBLN3P, CALU, VMP1, MED7, PPP2CA, LTV1, XRCC4, RIPK2, CWC15, SPIN3, IAH1, MIR3064, TRAPPC11, PDXDC1, HTATSF1, LRPPRC, RBM33, PIGV, FAM86C1P, EZH2, NOTCH2NLA, FAHD2A, ZNF582, ZNF687,
THOP1, USP39, SMARCD2, IK, HJURP, KCTD5, NAF1, FGFR1OP2, KIF13B, TMEM135, ZNF780B, APOOL, AKIRIN1, CCDC191, KLHL18, RABL3, SPOPL, KIF2C, LOC645513, EXOSC3, ATP6V0B, FKTN, LAS1L, MRPL45, CNOT10,
TTC38, C11orf21, TMEM9B, ZHX2, WDHD1, MMAB, ZBTB25, LOC728752, ATP1B3, TRIM62, ZFAND4, ZNF815P, UBR4, SAMD9, WAS, CNNM4, SOCS3, VCF2, SLC10A3, WDR18, ZNF709, CKAP2L, C12orf60, UBL4A, OGFOD3,
ATG2A, LIN52, GOLGB1, BAG1, ALKBH4, PAXX, PARP14, CCZ1B, TRAPPC2L, SLC25A16, CHLSN, IFT38, HBP1, TIGD3, MED30, DISP1, NOD1, TRIM37, CDC25A, TSPAN17, PPP4R1, ERCC6, ZC3HC1, CLEC16A, RTKN,
WDR48, PCED1A, F2RL3, TSNARE1, CLCN3, C2orf68, VTI1B, CYB5R1, ZDHHC9, WDR7, WRAP73, MMS22L, ZC3H18, GAK, NAA30, PIGH, ATP6AP2, LINC00467, HIGD2B, VAMP2, MSRB1, ABCB8, RHBDD2, WDCP, LMNTD2,
RAB11B, DNAJC16, SUOX, SGO2, LETM1, ZNF256, PDSS1, WASHC2A, ETHE1, ALKBH2, OSBPL7, LPXN, FOSB, DNAJC13, MRNIP, CMPK2, MAP3K3, IFT22, KIAA1586, TMEM150A, C9orf78, MAD2L1BP, MSH2, LOC728558, VPS26C
